GO term: translational elongation
Species: Canis lupus familiaris
Database: Gene Ontology annotations
Description: The successive addition of amino acid residues to a nascent polypeptide chain during protein biosynthesis.
Identifier: GO:0006414
Synonyms: translation elongation
Parent terms: is a macromolecule biosynthetic process; part of translation
Child terms with annotated genes: cytoplasmic translational elongation (25); translational readthrough (6); mitochondrial translational elongation (7)
Aspect: biological process
Evidence codes: IBA biological aspect of ancestor; IEA electronic annotation; ISS sequence or structural similarity

Genes annotated directly (1):
- TUFM (Tu translation elongation factor, mitochondrial): involved in, IEA; ISS

Genes annotated directly: involved in, IEA; IBA (17):
- A0A8I3MSJ0
- A0A8I3PZX9
- A0A8I3RTB2
- EEF1B2 (eukaryotic translation elongation factor 1 beta 2)
- EEF1D (eukaryotic translation elongation factor 1 delta)
- A0A8I3MDL1
- A0A8I3PIT2
- A0A8I3N2W0
- LOC487375 (elongation factor 1-alpha 1-like)
- A0A8I3PVA5
- LOC102153873 (putative elongation factor 1-alpha-like 3)
- A0A8I3RT44
- A0A8I3MJN9
- A0A8I3S0N5
- EEF1A1 (eukaryotic translation elongation factor 1 alpha 1)
- A0A8I3RW40
- A0A8I3NW77

Genes annotated directly: involved in, IBA (5):
A0A8I3MIA6, A0A8I3MSW0, A0A8I3P645, A0A8I3RWV2, A0A8I3S0I8

Genes annotated directly: involved in, IEA (11):
A0A8I3NRG8, A0A8I3NUL9, A0A8I3SAH2, EEF1A2, EEFSEC, EIF5A, EIF5A2, GFM1, RPLP1, RPLP2, TSFM

Genes annotated directly: involved in, IBA; IEA (7):
A0A8I3N445 A0A8I3NBL5 A0A8I3P5Y5 A0A8I3PXR2 EEF2 GTPBP1 GTPBP2

Further genes annotated to more specific terms (30):
ANKZF1, ASCC2, ASCC3, CDK5RAP3, DDRGK1, ELAC1, GCN1, KLHDC10, LTN1, MRPL44, MRPL58, MTRES1, MTRFR, NEMF, PTRH1, RNF14, RNF25, SAYSD1, SECISBP2, SECISBP2L, SELENOF, SEPSECS, SKIC3, TCF25, TRIP4,
TRNAU1AP, TRNT1, UFSP2, USP10, ZNF598
